ME2
Homo sapiens, miEAA, miRTarBase mature

microRNAs (10):
- hsa-miR-1228-3p
- hsa-miR-194-5p
- hsa-miR-4490
- hsa-miR-4793-3p
- hsa-miR-508-5p
- hsa-miR-6512-3p
- hsa-miR-6720-5p
- hsa-miR-766-3p
- hsa-miR-7703
- hsa-miR-92a-3p
